procollagen-proline 4-dioxygenase complex
Homo sapiens, Gene Ontology annotations

A protein complex that catalyzes the formation of procollagen trans-4-hydroxy-L-proline and succinate from procollagen L-proline and 2-oxoglutarate, requiring Fe2+ and ascorbate. Contains two alpha subunits that contribute to most parts of the catalytic sites, and two beta subunits that are identical to protein-disulfide isomerase.

Identifier: GO:0016222
Parent terms: is a endoplasmic reticulum protein-containing complex; is a oxidoreductase complex
Aspect: cellular component
Evidence codes: IBA biological aspect of ancestor; IDA direct assay; IEA electronic annotation

Genes annotated directly (4):
- P4HA3 (prolyl 4-hydroxylase subunit alpha 3): part of, IBA
- P4HB (prolyl 4-hydroxylase subunit beta): part of, IDA PMID:7753822
- P4HA1 (prolyl 4-hydroxylase subunit alpha 1): part of, IBA; IEA
- P4HA2 (prolyl 4-hydroxylase subunit alpha 2): part of, IBA; IEA
